GO term: betaine-homocysteine S-methyltransferase activity
Species: Homo sapiens
Database: Gene Ontology annotations
Description: Catalysis of the reaction: L-homocysteine + glycine betaine = N,N-dimethylglycine + L-methionine.
Identifier: GO:0047150
Parent terms: is a S-methyltransferase activity
Aspect: molecular function
Evidence codes: IBA biological aspect of ancestor; IDA direct assay; IEA electronic annotation; NAS non-traceable author statement

Genes annotated directly (1):
- BHMT (betaine--homocysteine S-methyltransferase): enables, NAS PMID:10075673; IDA PMID:10529246; IDA (has input amino-acid betaine) PMID:18230605; IDA PMID:8798461; 3 more

Shown not to apply (1):
- BHMT2 (betaine--homocysteine S-methyltransferase 2): enables, IDA PMID:18230605
